Organism: Homo sapiens
Source: ChEA3 tissue library, cervix
Content: genes co-expressed with the factor in samples of this tissue

Co-expressed genes (300):
SLC9A4, FCAR, CD53, REL, ITK, CLEC4E, CD48, CYTIP, C9orf72, PLAUR, RP11-382D8.5, ADGRE3, PIK3AP1, RP11-139K1.2, ITGAX, EVI2A, ADAMDEC1, TANK, SERPINB9, EREG, CLEC4D, UBE2W, USP15, FCER1G, CD300E,
KLHL6, TREM1, ARHGAP15, PTPRC, ANKRD44, CCNH, MMP12, AC090498.1, SAMSN1, MAP3K13, JMJD1C, LPXN, CLEC7A, SELENOK, SHOC2, CLEC12A, AL592183.1, GPR84, CASP1, CTSS, Z97634.3, NEUROD2, PIK3R5, BMPR1B, TTC7B,
GPR132, AQP9, P2RX4, LY96, LCP1, MS4A7, BCL2L15, PNPLA8, PLEK, RGS2, NPL, RNF13, AC069542.1, SLC16A10, ELOC, MEFV, AC016739.2, IL2RG, NFKBID, MYO9A, GTF2H5, PECAM1, TNFAIP6, SRGN, TMEM35B,
CYRIA, IL1B, EYA3, NCF2, RIT1, RP11-570L14.1, HAVCR2, BCL2A1, ALOX5AP, GMFG, CARD16, ZNF708, SINHCAFP3, ZNF665, HLA-DMA, NEDD4L, RP11-346I3.2, DOCK10, FERMT3, VNN1, LAMTOR3, ZPR1, GPR183, IGSF6, RP11-771F20.1,
TNFRSF1B, RASGEF1B, CMTM7, CD58, ZNF267, EVI2B, SCAPER, FPR3, KCNJ2, SDCCAG8, LILRA3, G0S2, RP11-231P20.2, LYZ, DOCK2, GLRX, COMMD6, TLE4, FAM193A, ARFGAP3, EIF1B, MAFF, CCL3, CTB-63M22.1, COX17,
COXFA4L3, TYROBP, ARHGDIB, PILRA, ATAD3C, HPSE, SDCBP, RUNX3, NR1I3, CYP4F8, LMNTD1, CCDC152, C3AR1, RPL3P4, HAMP, PTCHD1, S100A12, TFEC, TRIM13, SERPINA1, AIF1, IL7R, FBXO6, IAH1, ZNG1E,
IFNGR1, MS4A4A, CXCL5, SPIB, GLB1L3, LCMT2, TMEM71, BCL2L14, FGR, CNOT4, FPR1, INGX, TMEM50B, MMP9, NAMPTP1, FCGR2B, SLAMF1, RNASE6, HAP1, VNN3P, CFP, USP8, CHURC1-FNTB, KMO, SLC7A7,
LIMS1, MTRNR2L3, BAZ2B, AC073055.2, RGS1, CD86, MS4A6A, FCRL2, ATG3, CTB-167G5.6, CXCL14, KLRB1, CTC-539A10.7, AHDC1, RPL21P11, NLRP3, DISP2, PCDHA5, SIGLEC15, CTC-338M12.13, FCGR3A, LILRB2, HLA-F, RPS4XP6, RP11-588L15.1,
APOBEC3D, PTPRE, SLA, CLEC5A, GK, TLR2, DAPP1, LY86, CD28, ANKRD22, GLIPR1, IQGAP2, RABGEF1, APOC2, APOC1, CLIC2, CASP4, SDS, PARVG, DNAJC5B, TASL, CAMK2B, CD69, MXD1, ADAM28,
ARSK, THEMIS2, FPR2, ZNG1B, SCYL3, RP11-44F14.1, RPL21P126, LILRA2, AC017079.4, PDCL3, ZNF713, RPL36A-HNRNPH2, PSTPIP2, DNMT3A, ACSL1, AL513523.1, AL513523.2, ARHGAP25, S100A8, NMNAT1, CLEC2B, HCLS1, TMEM106A, CKLF, RP11-1348G14.1,
CRYZL1, CCNB3P1, ZNF527, RALYL, BST1, OSM, C1orf162, MRC1, AC006386.1, AC012005.1, RP2, CKLF-CMTM1, PHACTR3, LCP2, BIN2, SPINK9, SS18L2, RENBP, IL1RN, TNFAIP8, CLEC4A, ANKRD12, RCSD1, RASGRP4, MAFB,
KMT2E, RP11-16F15.2, NAMPT, ING3, ETFBKMT, LPAR4, CYBB, TMEM130, TNFSF13B, RASGRP3, MMP10, CCL3L3, FGF23, CYTH4, TNFRSF9, GPR65, HCK, TLR4, RP11-244J10.1, CALCRL, CREM, OSER1, BIRC3, NUMB, RP11-1046B16.1

Transcription factor: TET2 (tet methylcytosine dioxygenase 2)
